Set: TG(22:1(13Z)/22:5(4Z,7Z,10Z,13Z,16Z)/18:4(6Z,9Z,12Z,15Z))
Species: Homo sapiens
Database: Harmonizome dataset HMDB Metabolites of Enzymes
Link: http://www.hmdb.ca/metabolites/HMDB51793
Set type: metabolite
Association: protein-metabolite associations by manual literature curation
Measurement: association by literature curation

Genes (34):
LIPA APOA1 APOE PNLIPRP1 PLB1 MOGAT2 APOB P4HB PNPLA4 MOGAT3 LIPE MOGAT1 SLC27A1 CPT2 APOC3 CETP APOA4 DGAT1 CD36 LPL PNPLA3 APOA5 LIPF LIPC PNLIPRP2
PNLIP LIPG CES1 CEL MGLL DGAT2 CPT1A CPT1B MTTP
